# non-functioning pancreatic endocrine tumor

Organism: Xenopus laevis
Source: Alliance of Genome Resources disease annotations
Evidence codes: IEA electronic annotation

Associated genes (3):
- cdk4.S (cyclin-dependent kinase 4 S homeolog): marker via orthology, IEA based on CDK4 (Hsa)
- cdk6.S (cyclin-dependent kinase 6 S homeolog): marker via orthology, IEA based on CDK6 (Hsa)
- cdk6.L (cyclin-dependent kinase 6 L homeolog): marker via orthology, IEA based on CDK6 (Hsa)

Identifier: DOID:7698
Synonyms: Non-functioning endocrine pancreatic tumors
Parent terms: is a pancreatic cancer; is a islet cell tumor
